FOXD2 (forkhead box D2)
Homo sapiens, ChEA3 tissue library, liver

Content: genes co-expressed with the factor in samples of this tissue

Co-expressed genes (300):
AL589743.1, MKRN3, BX004987.1, SUV39H1, C2CD4D, CHEK2P2, RAP2CP1, BAGE2, ZSWIM9, ITPK1, SLC4A2, G6PD, RTN4RL2, RP11-443P15.2, RITA1, ZBTB45P2, CTD-2134P3.2, PRR25, TRIM16L, HECW1, ZBTB45, COX8A, VSIG10, C14orf93, CA15P1,
PTRH1, ZNF219, FAM182B, APC2, RECQL4, RP11-407P15.2, THTPA, ABCB9, FBXL18, CSMD1, LAGE3, GAS2L1, SLC35G2, SLC12A5, MTX1, PHB1, E2F1, RP11-106M3.5, RP5-1061H20.3, VENTXP5, YIF1B, POLR2L, PRPF31, GPR137, AP1B1,
SPATC1, NCKIPSD, CEP131, AC241377.1, JRK, MTLN, RNF26, TKT, BRINP3, TONSL, HPCAL1, PRR34, ZNF57, ZFP64, COX6A1, ZFP41, GPAA1, GPX1, DDX54, NME2, GPS2, RAC1P9, CCDC144NL, GUCY2EP, DUX4L35,
ASB16, CCNQ, CDKN2C, AC145212.1, EXOSC4, TAF6, SLC16A8, PPP1R16A, MANEAL, HERC2P4, RP11-30H9.1, GPR158, ADRM1, MIF, KLF2P4, IRAK1, TOMM40, MYG1, PELI3, AC245100.1, ATP1A3, NUDT22, U47924.6, ORAI1, ADAMTS7P4,
INTS1, FADS3, PLEC, DNAAF19, SSNA1, MC1R, AJM1, TWF2, NF1P4, NDUFS8, NINJ2, NDST4, TTC7A, NXF2, SHISAL2A, ABCB8, SF3B4, C6orf47, RP13-726E6.2, FHAD1, SACK1H, THOC3, TIGD5, SPNS1, DHX30,
H2BC20P, SYNM, PPP1R35, DUXAP9, RP11-810K23.10, CTSD, NFKBIL1, PERM1, RP11-106M3.2, ABTB3, ABCD1, TEX13C, RPL23AP94, NUDT16, TRMT61A, CYB561A3, FBXW10B, ALDH3B1, TMEM150B, LRRC14, PAQR5, AC241585.1, MAF1, VCX3B, HCG9P5,
NOL12, NUPR1, GRINA, CDH24, WRNIP1, FITM2, NUTF2P2, DUX4L34, NAA11, RTN1, CNTN5, CLN6, CCDC185, RP11-560A7.1, PRRT3, CICP4, G6PC3, FBXL16, WDR24, ACOT8, PCDHB11, ATRIP, CNTNAP4, SQSTM1, SAGE1,
ALKBH6, EHMT2, RP11-119F19.4, HTR2C, MAPT, AL354822.1, PDXK, C15orf61, PRICKLE3, STPG4, MAPK8IP2, FRG1HP, SLC47A2, MZT2A, CTD-2228K2.1, UFSP1, SIX5, RP11-364B6.2, B4GALNT1, CCDC124, CYP4B1, RP11-281B1.2, EIF3FP1, TRABD2A, ZBTB45P1,
KDM4D, ZNHIT2, RP11-894J14.5, CELSR3, PUF60, LY6K, PLCL1, OIP5, ZIC2, RPS2P25, MKRN4P, DDN, BOP1, RP11-548K12.13, IMPA2, NDOR1, HS1BP3, MICB, ACAD9, GLIS2, HSPB1, CHRNA5, NCOR2, RP13-492C18.2, CROCCP3,
NXPH4, KIF9, ZNF574, CATIP, RP3-461F17.3, UBL4A, PGP, MRPS2, METTL27, FBXO24, ESRRA, KTI12, RPL8, LBX2, SCRIB, NDUFS6, MGAM2, SHARPIN, POLR2E, PCBP1, NAIF1, CORO1B, ZNF593, MBLAC1, DPM3,
RP11-1217F2.21, NPAS2, FLYWCH2, ANKRD20A5P, EEF1D, C8orf33, RP11-475E11.9, RPTOR, GNB5, SLC25A1P5, GNL3L, BRAT1, TOB2, MATN1, FTLP12, ACBD6, HCFC1, NXF2B, UQCRC1, DMWD, UNKL, RP11-145E5.5, NBPF3, VARS1, DUSP8P5,
RDH8, RFX5, RP11-71B7.1, CD320, AC103563.3, RGS9, CHLSN, SGO1, PTPRU, ABC7-42404400C24.1, Z97634.3, FSTL5, MTCYBP29, MCMDC2, RP11-435F17.3, RP11-58O3.1, ZYG11A, GPANK1, CHMP6, MAP3K10, CYC1, DFFA, SNX18P25, OGG1, NUDT1
